Organism: Homo sapiens
Source: Harmonizome dataset Pathway Commons Protein-Protein Interactions
Set type: interacting protein
Association: protein-protein associations from low-throughput or high-throughput protein-protein interaction data
Measurement: association by data aggregation

Genes (23):
- KHDRBS1 (KH RNA binding domain containing, signal transduction associated 1)
- ADAM15 (ADAM metallopeptidase domain 15)
- NPHP3 (nephrocystin 3)
- SRC (SRC proto-oncogene, non-receptor tyrosine kinase)
- INVS (inversin)
- PKD1 (polycystin 1, transient receptor potential channel interacting)
- ASAP1 (ArfGAP with SH3 domain, ankyrin repeat and PH domain 1)
- FLNC (filamin C)
- BCAR1 (BCAR1 scaffold protein, Cas family member)
- FLNB (filamin B)
- CEP164 (centrosomal protein 164)
- UBC (ubiquitin C)
- UBQLN4 (ubiquilin 4)
- PTK2B (protein tyrosine kinase 2 beta)
- MED28 (mediator complex subunit 28)
- PAK2 (p21 (RAC1) activated kinase 2)
- TNK2 (tyrosine kinase non receptor 2)
- ARHGAP32 (Rho GTPase activating protein 32)
- TUBB (tubulin beta class I)
- FLNA (filamin A)
- NPHP4 (nephrocystin 4)
- CSNK2A1 (casein kinase 2 alpha 1)
- TNS1 (tensin 1)

Set: NPHP1
nephronophthisis 1 (juvenile). This gene encodes a protein with src homology domain 3 (SH3) patterns. This protein interacts with Crk-associated substrate, and it appears to function in the control of cell division, as well as in cell-cell and cell-matrix adhesion signaling, likely as part of a multifunctional complex localized in actin- and microtubule-based structures. Mutations in this gene cause familial juvenile nephronophthisis type 1, a kidney disorder involving both tubules and glomeruli. Defects in this gene are also associated with Senior-Loken syndrome type 1, also referred to as juvenile nephronophthisis with Leber amaurosis, which is characterized by kidney and eye disease, and with Joubert syndrome type 4, which is characterized by cerebellar ataxia, oculomotor apraxia, psychomotor delay and neonatal breathing abnormalities, sometimes including retinal dystrophy and renal disease. Multiple transcript variants encoding different isoforms have been found for this gene. [provided by RefSeq, Jul 2008] (NCBI Entrez Gene Database, 4867)
Link: http://www.ncbi.nlm.nih.gov/gene/4867
